Curated Gene Ontology annotations of one organism
Evidence codes: EXP inferred from experiment; ISS sequence or structural similarity

ATP hydrolysis activity (molecular function, GO:0016887)
- actb (Actin, cytoplasmic 1): enables, ISS

L-aminoadipate-semialdehyde dehydrogenase [NAD(P)+] activity (molecular function, GO:0004043)
- aldh7a1 (Alpha-aminoadipic semialdehyde dehydrogenase): enables, EXP PMID:14602152; enables, ISS

aldehyde dehydrogenase (NAD+) activity (molecular function, GO:0004029)
- aldh7a1: enables, ISS

follicle-stimulating hormone activity (molecular function, GO:0016913)
- cga (Glycoprotein hormones alpha chain): enables, ISS

follicle-stimulating hormone receptor binding (molecular function, GO:0031762)
- cgbb (Gonadotropin subunit beta-2): enables, ISS

lutropin-choriogonadotropic hormone receptor binding (molecular function, GO:0031775)
- cgbb: enables, ISS

molecular adaptor activity (molecular function, GO:0060090)
- bbln (Bublin coiled-coil protein): enables, ISS

protein heterodimerization activity (molecular function, GO:0046982)
- cgbb: enables, ISS

G protein-coupled receptor signaling pathway (biological process, GO:0007186)
- cga: involved in, ISS

energy homeostasis (biological process, GO:0097009)
- aldh7a1: involved in, ISS

intermediate filament bundle assembly (biological process, GO:0045110)
- bbln: involved in, ISS

negative regulation of Golgi to plasma membrane protein transport (biological process, GO:0042997)
- aldh7a1: involved in, ISS

negative regulation of apoptotic process (biological process, GO:0043066)
- Q4VW71 (Leptin): involved in, ISS

negative regulation of endosome to plasma membrane protein transport (biological process, GO:1905750)
- aldh7a1: involved in, ISS

negative regulation of ferroptosis (biological process, GO:0110076)
- aldh7a1: involved in, ISS

positive regulation of androgen secretion (biological process, GO:2000836)
- cgbb: involved in, ISS

positive regulation of estradiol secretion (biological process, GO:2000866)
- Q4VW71: involved in, ISS
- cgbb: involved in, ISS

positive regulation of female gonad development (biological process, GO:2000196)
- Q4VW71: involved in, ISS

positive regulation of gene expression (biological process, GO:0010628)
- cgbb: involved in, ISS

positive regulation of luteinizing hormone secretion (biological process, GO:0033686)
- Q4VW71: involved in, ISS

positive regulation of progesterone secretion (biological process, GO:2000872)
- Q4VW71: involved in, ISS

positive regulation of steroid biosynthetic process (biological process, GO:0010893)
- cga: involved in, ISS

regulation of signaling receptor activity (biological process, GO:0010469)
- cga: involved in, ISS

Golgi membrane (cellular component, GO:0000139)
- aldh7a1: is active in, ISS

actin cytoskeleton (cellular component, GO:0015629)
- actb: located in, ISS

anchoring junction (cellular component, GO:0070161)
- bbln: located in, ISS

cell junction (cellular component, GO:0030054)
- bbln: located in, ISS

cytoplasm (cellular component, GO:0005737)
- rpl15 (Large ribosomal subunit protein eL15): located in, ISS
- HSP70 (Heat shock cognate 71 kDa protein): located in, ISS (part of liver)
- X2J253 (Eukaryotic translation initiation factor 2 subunit 1): located in, ISS
- X2IW00 (Eukaryotic translation initiation factor 2 subunit 1): located in, ISS

cytoskeleton (cellular component, GO:0005856)
- actb: located in, ISS

cytosol (cellular component, GO:0005829)
- aldh7a1: located in, ISS

dense body (cellular component, GO:0097433)
- actb: located in, ISS

extracellular region (cellular component, GO:0005576)
- cga: located in, ISS

focal adhesion (cellular component, GO:0005925)
- actb: located in, ISS

follicle-stimulating hormone complex (cellular component, GO:0016914)
- cga: part of, ISS

intermediate filament (cellular component, GO:0005882)
- bbln: colocalizes with, ISS

nucleus (cellular component, GO:0005634)
- HSP70: located in, ISS (part of liver)
- actb: located in, ISS

plasma membrane (cellular component, GO:0005886)
- aldh7a1: is active in, ISS
- actb: located in, ISS

subapical part of cell (cellular component, GO:0120219)
- bbln: located in, ISS

Organism: Ctenopharyngodon idella
